large latent transforming growth factor-beta complex
Rattus norvegicus, Gene Ontology annotations

A protein complex containing latency-associated proteins (LAPs), mature disulphide-linked dimeric TGF-beta, and latent TGF-beta binding proteins (LTBPs). TGF-beta is mostly secreted as part of the large latent complex, and must be subsequently released from the LLC in order to bind to cell surface receptors.

Identifier: GO:0038045
Synonyms: large latent complex; LLC
Parent terms: is a protein-containing complex
Aspect: cellular component
Evidence codes: IDA direct assay

Genes annotated directly (1):
- Ltbp1 (latent transforming growth factor beta binding protein 1): part of, IDA PMID:11907708
